Compounds and their targets, DrugCentral
Organism: Human herpesvirus 1

acyclovir: Thymidine kinase (TK; inhibitor; mechanism of action; kinase)
brivudine: Thymidine kinase (TK; pKi 6.62; kinase)
ganciclovir: Thymidine kinase (TK; kinase)
penciclovir: Thymidine kinase (TK; pIC50 4.96; kinase)
sorivudine: Thymidine kinase (TK; pIC50 5.44; kinase)
